Organism: Rattus norvegicus
Source: miEAA, miRandola mature

microRNAs (17):
- rno-miR-421-3p
- rno-miR-133b-3p
- rno-miR-206-3p
- rno-miR-19b-3p
- rno-miR-221-3p
- rno-miR-15a-5p
- rno-miR-32-5p
- rno-miR-210-3p
- rno-miR-136-5p
- rno-miR-322-3p
- rno-miR-223-3p
- rno-miR-324-3p
- rno-miR-674-3p
- rno-miR-142-5p
- rno-miR-463-5p
- rno-miR-199a-5p
- rno-miR-133a-3p

microRNA set: circulating
